WP_TRANSCRIPTION_ACTIVATION_RNA_POLYMERASE_I_AND_KAT2A_B_AND_INHIBITION_NURD_COMPLEX
Homo sapiens, MSigDB 2026.2.Hs, WikiPathways

Transcription activation RNA polymerase I and KAT2A B and inhibition NuRD complex

Exact source: WP5565

Members (81):
ASF1A, ASF1B, CDK2AP1, CHD3, CHD4, CREBBP, ENSG00000274559, EP300, EP400, GATAD2A, GATAD2B, H2AB1, H2AC14, H2AC18, H2AC20, H2AC6, H2AC7, H2AC8, H2AJ, H2AX, H2AZ1, H2AZ2, H2BC1, H2BC11, H2BC12,
H2BC12L, H2BC13, H2BC14, H2BC15, H2BC17, H2BC21, H2BC26, H2BC3, H2BC4, H2BC5, H2BC9, H3-3B, H3C12, H3C13, H4C1, H4C11, H4C12, H4C13, H4C14, H4C15, H4C16, H4C2, H4C3, H4C4, H4C5,
H4C6, H4C8, H4C9, HAT1, HDAC1, HDAC2, KAT2A, KAT2B, MAPK3, MBD2, MBD3, MTA1, MTA2, POLR1A, POLR1B, POLR1C, POLR1D, PWWP2A, PWWP2B, RBBP4, RRN3, SIRT7, SRCAP, TAF12, TAF1A,
TAF1B, TAF1C, TAF1D, TBP, TLK2, UBTF
